# Intellectual Disability

Organism: Homo sapiens
Source: Enrichr library DisGeNET
Set type: genes associated with a disease
Resource: https://www.disgenet.org

Genes (2498):
MAK16, AGT, TAT, NADK2, SPTBN2, INPP5E, MAGEC1, NUP214, WNK3, CEP63, PUS1, LRP5, DKC1, GNAS, SLC12A5, NDUFS7, HIBCH, NDUFAF5, RAB11B, IGHMBP2, GNAO1, ALG6, FUS, IER3IP1, TUBA1A,
ZFYVE26, TBC1D8B, NR0B1, DNMT3B, HECW2, CACNA1G, RTN4IP1, TLK2, BPNT2, SELENOI, CACNG2, BRD2, ARG1, SUCLG1, EDNRA, HPGD, NXF4, ZCCHC12, RSPO4, AIRE, KCNQ2, CRYAA, NHEJ1, WDR45, ATRIP,
PTBP1, HTT, INTS8, SMARCC1, AGA, EIF2S3, PTS, NRAS, CEP135, TUBGCP4, USH1C, DRC2, MAGEC3, MYT1, SNCA, DCR, PHF21A, SMPD4, H4C3, CDH3, AHI1, CACNA1C, ATP7B, AP4E1, AK1,
DOCK11, SLC13A5, GMPPB, STS, WAC, LRP1, STRA6, EED, STAG1, CAMTA1, AMPD2, FDXR, UBA5, FBXL4, IRAK1, ABHD5, MLC1, ACOX1, CYFIP1, CHSY1, IFT27, PRPH2, EPM2A, SLC2A1, HAX1,
SERAC1, ZNF425, ABHD12, TBCK, RNF113A, MC2R, DCAF17, PHOX2B, ASPH, DPM2, TCTN2, KLHL40, GABRQ, ANK1, MYO5A, REEP6, FLII, SYNE1, DIAPH1, CLCN5, ACIN1, RNF216, PDE6A, NLGN3, NLGN4X,
CACNA1F, DHCR24, PEX10, CLCNKB, PRSS12, PRPF8, SMAD4, TXNL4A, PROM1, VIPAS39, NR5A1, TANC2, SCN9A, LMNA, FBXW8, CEP104, RFC2, ZNF408, TSEN15, PPP2R1A, CTSA, NPHP1, EVC2, CBS, UPF3B,
GALC, SMPD1, TYRP1, ABCA4, TSC22D3, CRPPA, GNAL, PNP, CD59, ARHGAP26, ELOVL5, PIGH, RBP3, GAD1, SLC39A8, DYM, DHFR, DCHS1, IL11RA, IL1RAPL1, CDHR1, SLC7A14, CCDC88C, ZNF41, CEP57,
GRIK2, DIAPH2, JAM3, SLC6A9, EDNRB, RANBP17, ERLIN2, AARS1, DGKH, RNASEH2A, OXCT1, NDUFAF6, RBFOX2, PRMT7, IMPG2, TSPAN8, PDHA1, SYNGAP1, TRPV4, FKBPL, BRWD3, HEXA, NODAL, ZNF526, AMH,
DYRK1A, H3-4, MT-TS1, ATIC, ARL6, SHOX, LMAN2L, WDR62, CCDC40, ADRB2, BCL11A, DYNC2I1, LGI4, AGFG1, PDYN, ENOPH1, RARS2, ENPP1, CPAP, PTDSS1, PIN4, PCNT, ITGA6, SFXN1, SLC22A5,
SAR1B, MXRA5, TMEM185A, ADGRG6, SLC26A2, P3H1, SLC6A17, PRDX4, MPDU1, DNAAF19, WDPCP, CMC4, TMEM165, LRAT, IDH3B, CTNNB1, NXPH1, BCOR, KRAS, MAP2K2, NDUFV1, BUB3, XKRX, TUFM, ERCC3,
AUH, CKAP2L, TRIP12, SC5D, FBN2, A2ML1, RGS6, MAGIX, CFAP418, PPP1R1B, UCN, TGFB2, VSX2, PGM3, KMT2D, ACBD6, MTM1, ACD, SRD5A3, VAMP1, AMER1, ERCC8, RARS1, ZNF148, FLNB,
CEP152, FGFR1, NDST1, GFER, GLRB, SLC12A3, BEAN1, ARFGEF2, GABRG3, CUL7, LEMD3, AP4M1, FKBP6, C12orf57, ABCA1, MID1, PSPH, PET100, EPPK1, FERRY3, WARS2, PREPL, ERCC6, MNAT1, GUCY2C,
RXYLT1, DNA2, ILF2, AGBL5, PPP1R15B, GMPPA, MT-TN, OTC, TAFAZZIN, KLF1, COA8, ASPA, HMGCL, PYGL, ODF2L, SLC39A13, USH1G, PDE4D, KIZ, TARDBP, PRKN, GCHFR, DLX2, FOXRED1, ADAMTS3,
REC8, PPP2R5D, DOP1B, COA3, MTO1, MAPRE2, TSEN2, GOSR2, ALX4, PCCB, CSNK2A1, BBS7, PC, PPP3CA, PAX2, PLOD3, RGN, MAPT, BCAS4, PITRM1, ZMYM6, CDON, IFIH1, TMEM260, KARS1,
MAGEA11, ELP4, TULP1, CTSD, RPGRIP1L, DVL3, LBR, NT5C3A, VRK1, KMT5B, MSL3, MANBA, CTDP1, BBS12, FLVCR1, SCAPER, SOX11, NAGS, GDI2P1, SCN8A, NPAS3, EYS, ABCC8, SALL1, CHRDL1,
DLG3, MAOB, RNF213, KCTD3, SOS1, SLC27A4, TUBB2B, AFG3L2, MED17, SETD1B, ASXL1, LAMA2, TNKS2, CDK8, UBR7, RFX6, CERS1, GREM1, KMT2B, LARS2, UROS, PIGW, WASHC4, MLYCD, FYCO1,
AKT1, SATB2, COG1, PHKA2, PRX, TBC1D7, CFAP47, MIR137, STRADA, GRIA4, MGAT5B, EIF2S2, XPC, ALMS1, BCKDK, TTN, TAB2, RETREG1, ALDH3A2, CDH15, KCNH1, GRID2, RMRP, FTO, FGD1,
TUBAL3, SLC52A3, RGR, PHF6, BBS9, MEF2C, STAT1, ZSWIM6, SPR, FAM161A, CALCA, PGRMC1, TBX22, EIF4G1, EXOSC3, GTF2IRD1, KCNAB2, SYT14, ARHGEF9, NUP188, GRIN2B, SOX3, ECEL1, TUBGCP6, GTF2H5,
MAP1LC3B, HBA1, SRGAP1, AVP, HCCS, MARK2, CHUK, DDX53, NKX2-5, CDT1, KCNA1, TUBB4A, HPSE2, SLC30A9, TBXAS1, KIRREL3, FOXP1, MTRFR, IFT172, TTI2, MADD, FOXE3, GDI2, HYAL1, GRM7,
TEPSIN, TRIP13, GFM1, POLR3B, UGT1A1, ZBTB40, KCNJ10, CARF, D2HGDH, ATP6V1B2, NTNG1, LRP4, NRXN3, KCND1, ARID2, JMJD1C, GUSB, MAGI2, LOC101928437, NDUFAF3, ATRX, GLI3, TCOF1, IFT74, LEPR,
SMARCAL1, SMO, ANO5, SIGMAR1, PURA, EXT2, IFT80, NDN, SLC25A22, PEX26, DHDDS, AIPL1, SOX10, GLI2, CPA6, UVSSA, CPXCR1, ALS2, ESS2, XRCC2, CNKSR2, PARP1, SLC25A5, WDR11, SOX5,
PPOX, GABRA5, MED25, TFB2M, DIPK2B, ZBTB16, B3GALT6, ZFHX4, EFNB1, AGPAT2, MED12, IL12A, GSS, RALGDS, NOP56, TBCE, JAGN1, SETX, MT-ATP6, EPG5, PROX2, VWA3B, POMGNT1, ACSF3, NAGA,
ATXN3, TGFB3, DDHD1, NPHS1, PTRH2, FBLN5, ARHGEF4, RPS23, HSPD1, KCTD7, NUP107, ASCL1, PNPLA6, SYNCRIP, CCDC88A, FBXO31, KIF14, PAX3, IHH, YY1, ABAT, OPA3, PEX14, HNF1A, BRIP1,
TRAPPC2B, PSEN1, KNL1, GK, TMEM70, ST3GAL3, GCK, CSTB, ASAH1, GRIK4, FLT4, CDK5R1, ARCN1, MYO5B, GJB1, PAK1, BFSP2, IDUA, FOXP2, AUTS2, COLEC11, UBE2A, MESP2, MMADHC, KCNA2,
CDC45, MKS1, PTH, NPR3, FKRP, CLIC2, TMEM135, TNPO2, SHOC2, SMARCC2, SLC25A12, FLNA, GNAQ, PMP22, PAPSS2, CSMD3, KYNU, SLC5A2, INSR, LAMC3, OTULIN, IYD, TMCO1, OPHN1, HAUS7,
DCX, BTD, ATXN10, WDR73, ATL1, DNM1, PEX19, MTMR2, FOXI1, SFXN4, DCC, CNKSR1, AKAP6, CSF2RA, TGDS, ITPR1, KRT7, WASF1, GPR179, TCP10L2, PRICKLE1, RBM28, LRRK2, PCBD1, COMP,
SSR4, SLC9A9, AIFM1, RBBP8, RUNX2, MOCS2, MYO1G, CDK10, MRPS22, LEPROT, SLC6A3, MTMR1, PROP1, DDB2, ACADM, THOC6, EP300, SPRTN, LMBRD1, XRCC4, MAPK10, SALL4, MEGF10, MBS1, RIGI,
NDE1, OSGEP, SMARCD3, APTX, MTOR, TRIM32, VCX3B, TFAP2B, DSPP, PIK3C3, ACAN, ARX, AGK, CDCA5, RTEL1, GALNS, PECR, PEX7, RSPRY1, EFL1, LHX4, YWHAG, RNF168, RSPH1, SCARB2,
TK2, VMA22, NUCLEOLIN, PCLO, TP53, SIM2, PNKP, ADAT3, MTTP, CWF19L1, PHKA1, KCNQ5, DDX59, RAB40AL, CREBBP, SMCHD1, CDK5, KCNB1, SLC6A20, CCNB3, MYBPC1, GLDC, MAGT1, RUNX1T1, SRGAP2,
ETHE1, FMR1-IT1, CNTN3, FAH, FOXC1, AKR1C2, ETS2, OTX2, EIF2AK3, CLN5, AK2, FBP1, ANO10, PBX1, NR1I3, DNAJC19, SLC12A6, MYT1L, PHIP, HPRT1, PSMA7, BMP4, CD96, COL2A1, SPATA7,
COL11A2, PIK3R1, ZNF513, DECR1, NUBPL, PEX13, TBR1, FGD4, SLC35C1, MMACHC, ZMPSTE24, HMGCS2, POGLUT1, DICER1, GPI, TRAPPC9, PRODH, GPC3, GJA5, GATM, KIF4A, RNASET2, BUB1B, STOML3, ADGRG1,
SLC20A2, NEU1, CLPP, MLH1, MYMK, PABPC5, SMOC1, HOXD13, CHKB, PTEN, NKX2-1, PIGY, ZIC2, LAMB2, SYTL4, SNORD118, DUOXA2, TKT, PHACTR1, CLCN7, FANCL, SLC26A9, RAC1, PNKD, PEX2,
FOXF1, DBT, GABBR2, FUCA1, MTHFR, CEP290, TBX15, RIMS2, DOLK, H3-3B, SDHA, FBXO7, CNNM2, COX20, COX14, AASS, IGF1R, GM2A, KCNK9, MID2, DGCR2, LTBP2, MACC1, LOXHD1, PIGQ,
FAM120C, ATAD3A, KAT6B, HESX1, MATN1, SYP, SPRY3, AKAP17A, MPI, BANF1, ZNF589, CDK5RAP2, MRE11, LTBP3, ENTPD1, YAP1, TMEM132E, POLR1C, RP9, BBIP1, CXorf58, PRICKLE2, TWIST1, EML1, TMEM67,
NEB, TGIF1, SOX9, RELN, PIGL, SLC6A1, KMT2E, TBC1D24, MT-CYB, STIL, EPB41L1, MET, TNIK, EMC1, GUCA1B, FRA12A, INTS6L, SLC6A19, RDH12, ALG12, VIP, HACE1, AVPR2, CIB2, SLC2A10,
MGP, USB1, OTUD6B, ZNF711, SLC16A2, WNT4, DHTKD1, MAFB, NECAB2, IRX5, HERC1, MTPAP, FOXE1, RUBCN, SEMA3E, LDB3, FANCB, NXF5, CTNS, FANCC, LAS1L, PIGT, FANCD2, HUWE1, MRAP,
PAX9, FREM1, HGSNAT, YARS2, SIX1, PDE6G, CSNK1G1, SLC2A2, CIC, UBR1, CCDC78, WNT7A, MAK, LIMK1, TRIP11, MPV17, AP4S1, DCTN1, DLG4, CA4, FLI1, B3GLCT, ABCC9, ETFB, RAD51C,
PRDM16, PNO1, LARP7, USP7, PLK4, GLIS3, AMHR2, CUX2, DOCK8, SDHB, KCNC1, SOD1, RLBP1, PCDH19, CIT, CWC27, ZFX, RSPH3, TBL1XR1, KLHL7, PIGV, PKD1L1, ELP2, COL1A2, FSIP1,
HIRA, HMGB3, SLC35A3, ALPL, TBX4, ATR, CDH23, EIF4A3, CA2, ALG2, JAK3, PRDM12, MBTPS2, SIN3A, WDR26, NDP, PCARE, AP1S1, USP27X, FTL, GNAI1, GAB3, GLRA2, LIG4, PINK1,
EYA1, TRAPPC2, DGCR6, DRC4, RTL9, BOLA3, LBX1, ISCA2, PDGFB, RFT1, SAMHD1, SPAG1, NUDT21, BSCL2, FREM2, MYO16, EBP, SPART, HBA2, NRL, COQ2, MT-TK, RAD50, ABCB11, SPG21,
TCF12, DENND5A, CDKN1C, KCNJ6, BBS1, LYRM7, ALDOB, FGF10, DPYS, TINF2, CPS1, MAD2L2, TERT, NPHP3, ALDH18A1, COQ4, SGCE, RAF1, ALX1, MBOAT7, PDSS1, ITGA4, CHD4, P4HB, FOXP3,
DPF3, RNU4ATAC, CDC42BPA, MAN1B1, FANCF, MECR, MYO7A, PSAP, ADRA2B, NALCN, SERPINA4, POMGNT2, VAMP7, SMARCD2, IQSEC2, UMPS, CRYBB3, PLA2G6, AHCY, SLC29A3, HNF4A, ALDOA, ARIH1, OTOGL, MAGEB1,
TEK, SKIC2, MMUT, GLMN, AFF4, WDR19, L2HGDH, TLR8, EVC, HOXA13, COL11A1, SRPX2, PORCN, PIK3CA, CHAMP1, ORC1, AR, FRG1, SHANK2, FXR1, CERKL, ZIC1, CCNA2, TCEAL3, NTM,
ARHGAP6, SEC23B, USH2A, GDAP1, EXTL3, TOP2A, CA8, CTSF, HYCC1, TG, NRK, MSMO1, CASK, CRYGD, ERCC2, PCCA, RAB27A, GNPTAB, CYP7B1, PMM2, PPT1, GBA2, NBN, NUP62, GLUL,
ACSL4, ROGDI, STT3B, ITIH6, PDHX, TBL2, CRKL, ATP6V0A2, RYR1, ABCC6, SUMF1, NPC1, CRYBB1, PRRG3, ASS1, SLC45A1, RP2, PSMB8, B4GALT1, STXBP1, GLRA1, ERCC6L2, ARHGAP1, TECPR2, BCAP31,
GATA6, CYC1, RENBP, TP63, UTP14A, BLTP1, HOXA1, B9D1, PCYT1A, HPS1, WRAP53, MIR98, BFAR, SETD1A, PTH1R, MMAB, ACTB, INTS1, GCDH, VPS13B, ABCB7, PRKAR1A, PLAA, PLAGL1, TCTN1,
ANKH, SON, WNT10B, SGSH, DNAJC12, TOPORS, FZD6, SLC36A2, ZNF423, TIMM8A, PAX8, PIGN, HINT1, PCDH12, XIAP, MTR, MAGEE2, MEGF8, TSHR, GLUD1, DEPDC5, CD99, TESC, SLC25A26, CNGA1,
MYO1D, FAM20A, SDHAF1, PEPD, AQP2, MICU1, RAD51, FSCN2, SNIP1, ASMT, SLC39A14, CAPN10, DLG2, MYH9, IKBKG, NSD1, DYNC2I2, MSX1, SLC1A1, ERCC1, DACT1, TUB, AGXT, EZH2, NONO,
CPD, DNAH8, GPHN, DNMT1, RHO, L1CAM, GEMIN4, STAB2, MCPH1, BEST1, TWNK, TREX1, SNRNP200, SPTLC2, CHRNG, DCHS2, RCAN1, NDUFA9, GRIA3, DMXL2, CRBN, ENOX2, SLC25A24, SPG7, HTC2,
FOLR1, SLC6A4, KCNH5, RHEB, GPR88, AP5Z1, CA5A, WNT5A, APOE, HPD, FGF14, ARSF, SYTL5, ANOS1, ALDH7A1, CADM1, TUBB, SKI, BLM, IFT43, NDUFA12, KCND3, KLF8, INF2, RTTN,
SOX2, ATCAY, AWAT2, NR2F1, KCNJ1, TUSC3, LITAF, HNRNPU, AKR1D1, WNT3, NMNAT1, SPRED1, THRB, ADNP, QDPR, BAZ1B, HTR1A, PSAT1, BRPF1, SLC25A15, ATP1A2, HNRNPH2, SMARCB1, DNAJC21, HELLS,
PRICKLE3, PDCD10, ADAR, CUL3, TMEM240, CSTF2, RET, ZNF674, FAM111A, NPHP4, MRT4, RABL6, PDE6B, DLX1, TRAIP, CLCN2, GCSH, PRPF4, WFS1, CAMK2B, ABCD4, PRRT2, PRCD, MED18, CAT,
TKTL1, SPECC1L, MYCN, PRKD1, SHANK1, CAMK2G, FASN, FMN2, ANXA1, MYH8, NDUFA2, FGFR2, NELFE, MMP13, HERC2, TGFBR2, RECQL4, CDKL5, EOMES, FKTN, RERE, SRSF2, GIGYF2, TRAK1, BMP15,
FRMD4A, PHF8, FH, HSF4, APP, LONP1, CLK2, DPF1, ZC4H2, AMT, SRGAP3, COASY, METTL23, EBF3, NTRK1, CBLL2, PLOD1, COA7, KDM5A, SHROOM4, B4GALNT1, NFIA, ATXN3L, MAB21L2, CD38,
SIL1, NR2E3, GATA4, ERCC4, GOLPH3, ARL13B, TAOK1, GTF3C3, PARN, CCDC22, PEX3, SCN3A, DMPK, IDS, FANCE, SGCA, SH3PXD2B, SMARCD1, ANKRD11, CACNA2D1, SUOX, NTF4, ACOT9, PTF1A, KMT2C,
ARSA, SNX14, FLAD1, OCLN, CDKL3, PLA1A, FIG4, PLCE1, ANO3, FANCA, CDK6, ZBTB18, WDR35, SUZ12, DVL1, UQCRB, ACTL6B, SLX4, RAG2, ADK, TH, GRIA1, MCCC1, ASCC3, SETDB2,
LRPPRC, GJA1, VDR, ZFP57, RARB, GNB5, CRYBB2, GTPBP8, NTNG2, RPE65, KIF5C, PIBF1, PANK2, MVK, SKIC3, TPH2, SF3B4, PRPF3, LARGE1, SNAP29, CACNA1H, USP9X, PLP1, COL4A3, PPP1R12A,
SNRPN, COG6, SARS1, NGLY1, PRRG1, ZNF407, PLCXD1, PTPN11, ALX3, SLC25A53, POLR3A, SLC9A6, CHL1, APC2, EHMT1, HDAC6, TCF20, EPS8, BRAF, CERT1, KIF21A, LFNG, PUF60, CHRNA4, FOXN1,
IGSF1, VCX2, DIS3L2, PPP2R2B, MMP21, PHF10, FLVCR2, BCR, ST14, ALG11, BMPR1B, PHGDH, FRMPD4, SYT1, BTK, LAD1, FRMD7, ZBTB20, ODAD2, HADH, COX7B, PRUNE1, MAN2B1, ACO2, PTCHD1,
SMC1A, LINS1, TNR, FAR1, RAI1, GRIA2, PHKG2, UBE2S, TNRC6B, DBN1, GRIP1, SLC33A1, PAFAH1B1, FMR1, NAA50, ERCC5, TBX20, ACP5, ZBTB24, ASMTL, TWIST2, FOXG1, CRYBA1, ORC6, LHX3,
COL4A2, DPM1, LIN7A, ARHGAP31, CCDC39, BRAT1, SURF1, KLHL15, EMX2, CYP2U1, DDX11, PACS1, RAPGEF1, STX3, TCF4, FBXO25, SLC2A4RG, CRB2, GNS, HIVEP2, TRAPPC6B, NDUFS8, KDM5C, DDX3X, AQP7,
ITCH, PLCB1, ALDH4A1, MTFMT, PIGO, BPIFB6, CCND2, UBE2T, PEX16, CTCF, WWC3, TMTC3, AKT3, KIF2A, WDR81, SRCAP, CCT5, ATP13A2, SHROOM2, UBE2K, MCEE, FGF3, CAV1, LGI1, CDH11,
LYST, NYX, KCNC3, IL6, MRGPRF, SEMA5A, VPS33B, ELAC2, CTSK, MFSD8, ALG13, TGFBR1, KLHL21, COG8, TTC8, EFTUD2, TBX1, UBE3A, NR1H4, PTPA, ALG8, GRM6, SPTAN1, KLLN, GNAI3,
SNRPB, ZMYM3, SLC4A10, CEP83, SASS6, MOGS, CDC42, TRMT1, ABCG5, NOP10, NPR2, MNX1, GPSM2, KAT6A, KDM5B, LMNB2, HNRNPK, ASXL2, SMARCA2, MAP1B, ATP1A3, EIF3A, CAPRIN1, SLC6A8, C19orf12,
TRAPPC12, GNB1, SCN4A, NGF, EEF1A2, SLC25A20, PMPCA, GLYCTK, ASH1L, MOCS1, HHAT, SYN1, GGT1, ATXN1, CEP120, CRYGC, HRK, ROBO3, BCKDHA, CYP24A1, VLDLR, SETBP1, OBSL1, PRKRA, FCN2,
FBN1, PPARG, OPA1, PEX1, TFAP2A, NSUN2, RAB23, RAX, SVBP, YY1AP1, SBDS, RYR3, RNF135, BCORL1, GBA1, SAMD9, PGK1, GJA8, COQ8A, CLCN4, GRM1, FRA2A, PIP, CYP27A1, CDK16,
SREBF2, DMD, GRIN1, TSHB, ALOXE3, NKAP, PRKCG, PBRM1, EOGT, DES, ATP7A, THRA, CRB1, ZC3H14, MAPK1, TRAPPC6A, XIST, ZNF592, PASD1, TMEM126B, SHH, PLOD2, MYH3, SLC6A5, NAA15,
SLC3A2, GABRB3, POMT2, GABRG2, GJA3, TTR, MAGEL2, IMPA1, CNTN4, GAA, KATNIP, FBXO8, NDUFS2, PRR12, COX8A, G6PC3, PDSS2, RABEP2, PSMD10, MBD5, RLIM, POC1A, PRPF31, VPS11, ACAD9,
BPTF, PHC1, FOXC2, COX6B1, KCNK12, ALDH5A1, SCO1, PEX6, TACO1, PIGC, SGPL1, FBXW4, CENPF, POMT1, POLG, WDR13, IL1RAPL2, ATP6V1B1, REEP2, DLD, BBS10, COL6A1, FRY, CADPS2, GALE,
KIF11, SPAST, ATXN7, DLL3, TRHR, BCS1L, TRIM37, FRAS1, RIT1, IFNAR2, NRXN1, TTC7A, DYNC2H1, DAB1, CYP1B1, MCCC2, PAH, AGL, SLC1A4, MIRLET7F2, BRAP, TM4SF20, CNDP1, FAT4, RAB3GAP2,
KIF1C, AIMP1, CLCNKA, HARS2, EDA, OGT, PDP1, DNAAF11, GDF6, POGZ, IL3RA, GATA1, IARS1, THUMPD1, CLN6, WRN, USP18, ASB12, ACY1, ACVR1, KCNJ11, TMEM237, COG5, WWOX, TAF2,
MIB1, STAG2, COL4A1, CRLF2, LMX1B, SLC6A7, DLGAP2, ATP5F1E, PAX7, XK, NDRG1, KDM6B, HCN1, CASR, CRYBA4, PMS2, DNAAF4, CHST3, ABCG2, DNM2, ZEB2, APC, MAF, G6PD, PLPBP,
RNASEH2B, CAMK2A, COL4A4, CSPP1, TUBB2A, DUOX2, DDR2, CTNND2, RNF125, ZDHHC9, RAD21, CSF1R, NEDD4, BUB1, HOMER1, COX15, QKI, POC1B, TCHP, MTMR8, DNAJC3, PNPO, GRB14, DGCR8, AP4B1,
DOCK6, CHST14, MLXIPL, SRA1, LAMP2, TCN2, SBNO1, BDP1, NDUFS4, STX11, TMEM138, TBC1D23, KANK1, TAF6, SIK1, DMP1, RIPK4, RBM8A, RFWD3, RMND1, CDCA7, MTMR14, SETD2, H3-3A, KBTBD13,
LZTFL1, KIT, ITGB6, AP3B1, MPDZ, CLIP1, DISC1, GCH1, BBS2, GJB2, KIDINS220, ACTL6A, DSCAM, POU1F1, RPGR, DAG1, SLC4A4, AGTR2, IDH2, PIGA, FKBP14, P2RY4, CC2D1A, KCTD1, MASP1,
ATP2B3, CNTNAP2, MECP2, PSMD12, CFP, ZIC3, ZMYND12, SMARCA4, ORC4, NAA10, UPB1, MFF, FIBP, COL10A1, RBPJ, MTF1, HEXB, BHLHA9, COQ9, IFT122, DPM3, ACTA2, SLC25A19, FGFR3, KMT2A,
CLPB, SNAP25, ARID1A, TRPS1, ITGA3, SNTG1, NOG, SOST, TRMT10A, TTPA, ATP6AP2, JARID2, RPS6KA3, P2RY8, SCO2, DCPS, C2CD3, GORAB, POLA1, VAMP2, TDP2, SLC31A1, ALG3, DNAAF3, SLC5A5,
DNAJC6, HYMAI, CHRNA2, MICOS13, COL25A1, MSX2, PIK3R2, FOS, ASL, ELK1, SRP54, ROR2, CDK2AP1, EXT1, SMC3, GALK1, GALT, STX1B, SLC7A7, LAMA1, TRH, HTRA2, ATP2A2, HADHA, FHL1,
NKX3-2, TNFRSF10C, ADGRG4, NHP2, ESX1, RP1, BRF1, TSFM, B4GAT1, TENM1, TMEM231, KCNE1, IMPDH1, KCNT1, BDNF, TRAPPC11, EIF2S1, GJC2, F9, ADGRV1, STUB1, SCN2A, NIPA1, GABRA1, AP1S2,
TSEN34, NPHS2, PALB2, SMAD3, MEIS2, CHD7, EEF1B2, NF1, ZNF385B, DRD2, GPD2, PRPF6, DHX30, DPAGT1, HYLS1, SZT2, NCKAP1, PTHLH, OMG, STAT5B, RRM2B, ZDHHC15, SNX3, GFAP, DLG1,
ABCD1, RUNX1, HOXD10, NFU1, KPTN, SEMA4A, NT5C2, PTPN23, F5, OFD1, DLL4, TBCD, ARSD, ALG9, TGM6, SPTLC1, GRIN2A, KAT5, FTCD, AGO1, ARHGEF2, QARS, CCNO, SMS, MIR17HG,
FASTKD2, MYH10, BGN, KDM1A, NBAS, NRXN2, TCTN3, BCL11B, ACADVL, MCC, NIPBL, EGR2, SLC26A4, ZNF81, RBM10, GUCY2D, TTBK2, DPP6, TMEM216, VCX3A, ELOVL4, NANS, PIEZO2, TRPM1, RTN2,
UPF2, PLXNA2, KCNMA1, HS6ST2, PCDH10, OCRL, IARS2, TAL1, PEX12, NECTIN1, FAM111B, ADSL, KIF26B, CANT1, SIX3, COL4A6, COL6A3, NPC2, ADA, CNOT3, ASXL3, GSPT2, GLB1, DPYD, MCOLN1,
ST3GAL5, MAOA, TSEN54, ARHGDIA, HLCS, USP11, ZMYND11, NRCAM, ATP8A2, HSD17B4, ALDH1A3, COG4, WDR45B, BSND, AMMECR1, THAP1, TAF13, PPP1CB, MORC4, TUBB3, PRMT9, NLGN4Y, COL9A1, PDGFRB, CACNA1D,
COL3A1, POR, RASA1, ZCCHC8, PYCR2, MPZ, DLAT, ARSB, HRAS, CTPS2, DDOST, HDAC8, PJA1, FAM20C, RPL10, KCMF1, UROC1, STAR, TMPRSS6, SMARCE1, ARL14EP, QRICH1, HDAC4, TOE1, WDFY3,
INPPL1, COG7, KDM3B, SCN1B, SCN11A, B4GALT7, RB1, KIF22, PAK3, SLC25A13, PQBP1, SACS, MAT1A, COLEC10, DIP2B, ASPM, JAG1, LRP2, CDC6, UROD, MDH2, RAB18, PITX3, BMPER, AAAS,
PEX5, SYNJ1, FA2H, DYNC1H1, AHSG, CHD8, NEXMIF, SLC17A5, VPS35, SLC25A38, RAB3GAP1, FTSJ1, PIGG, NR2F2, IRF6, GAMT, SDCCAG8, NEDD4L, THOC2, TBP, DOCK7, STAMBP, HSD17B10, SLC4A11, CHMP1A,
SBF2, BBS4, AGPS, IVD, NAGLU, UNC13A, BCKDHB, RIMS1, AFP, UQCRQ, PRSS56, ESCO2, ATM, XYLT1, CMD1B, RBFOX1, ARID1B, CTTNBP2, TUBA8, FOSL1, SLC38A5, CENPE, RNPS1, GTF2I, GDF5,
SAG, MGAT2, NDUFAF2, GNPAT, TRIO, YME1L1, NDUFA10, GRN, UPK3B, CLN8, DHODH, PTPN21, SIX5, ACTG1, HSD3B7, NDUFS3, DOCK3, MAGED1, CHRNA7, DDC, CC2D2A, KIAA0586, ACADSB, XPNPEP3, ACADS,
NACC1, HOXC13, CISD2, VPS53, MCM9, CRADD, SLC35A1, PNPT1, MERTK, LHFPL3, MARS2, CHD2, IGF2, SCLY, KATNAL2, C9orf72, PITX2, GABRD, UNC80, WASHC5, ROM1, KANSL1, AHDC1, GTPBP3, DDHD2,
KDM6A, SHANK3, TANGO2, POLR1D, AFG2A, PPA2, MPLKIP, TBX5, MFSD2A, LETM1, VCX, ADCY5, PARK7, ITGB2, TSC2, FANCG, GNPTG, MBNL3, ITGA7, GBE1, INPP4A, DNMT3A, TECR, MAP3K15, LGR4,
LRRC37A, NDUFA11, STARD13, TRS-AGA2-3, PYCR1, SDHC, SDHD, AP3B2, MAP7D3, ERF, NHLRC1, MMAA, CDK13, ARMC9, ACAT1, CRX, SMARCA1, ZNF335, UBE3B, KLHL34, CAP1, ACE2, SCRIB, FGF12, CLIP2,
MAGEB10, XPA, CHRNB2, SLITRK6, MAP2K1, HNMT, SLC16A1, JUN, NSDHL, TPO, PEX11B, PDE10A, MAGEB2, DIPK2A, SLC19A3, PRPS1, HK1, RNASEH2C, SPEG, NFIX, MKKS, NEFL, BRCA2, TAF1, CUL4B,
CCN2, NLRP3, CACNA1A, ZNF599, CNGB1, SLC12A1, COQ5, HSPG2, CPLANE1, TMLHE, POMK, CSNK2B, SETD5, SOX17, DPH1, RBMX, AFF3, SOBP, SPG11, STARD8, KIF7, DPF2, ERMARD, FGF13, CLRN1,
ETFDH, PAFAH1B3, ZMYM2, ATP8B1, TREX2, RBMS3, FAAH2, FRRS1L, GYS2, RAPSN, GDI1, PLXNB3, KIF5A, TFG, TSPAN7, NOTCH2, DHRSX, SLC25A6, INPP5K, SH3TC2, SPINK5, ARL2BP, RAB39B, ARV1, IGBP1,
PGAP3, RPS19, LRRK1, NHS, MED13L, TPK1, IGF1, ZNF713, DARS2, PGAP2, ARSL, CCBE1, CLN3, CDK19, CTC1, H4C2, CLDN19, FZD3, NEK2, SLC35A2, MAP3K1, DHCR7, NDUFS1, CLP1, GRHL3,
ARHGEF18, PCGF2, SRY, PCDH15, MFRP, DIO2, TFE3, FANCI, BBS5, ATN1, BIN1, IFITM5, GPRASP1, MED23, AKAP4, RGS7, ALOX12B, KRIT1, KCNQ3, EN2, PGM1, NEK1, SCN1A, CASP2, KIF1A,
STT3A, NUFIP2, KIFBP, PGAP1, DEAF1, UBR4, TOP2B, GATAD2B, CEP41, ANK3, UBTF, TPP1, H1-4, AFF2, ELN, SRRM2, PUDP, TTC19, HCFC1, SLC35D1, HYDIN, ARHGEF6, ITPA, SLC46A1, PLEC,
CACNA2D3, ETFA, LAMB1, CBL, VCY, MINDY3, FANCM, FXN, GON4L, TBX3, CYB5R3, TSC1, OR5M1, DEL11P13, COX10, FAM47B, B3GALNT2, PTCH1, ODAD1, GPT2, IFT140, PKHD1, MUL1, SCARF2, GLE1,
SOD2, GJB3, GPAA1, PPM1D, ANTXR1, CARS2, BICD2, COA5, EDC3, ARHGAP36, COL18A1, GAN, NCOA6, POU3F2, WT1, PAX6, HEPACAM, SH2B1, REEP1, PAX1, TAF7L, ANKRD1, TRIT1
